Staphylococcus aureus subsp. aureus USA300: curated Gene Ontology annotations
Source: UniProt-GOA
Evidence codes: EXP inferred from experiment; IDA direct assay; IMP mutant phenotype; ISS sequence or structural similarity

cell envelope (cellular component, GO:0030313)
- SAUSA300_2473 (Alpha/beta hydrolase fold-3 domain-containing protein): located in, ISS

cell septum (cellular component, GO:0030428)
- lyrA (Lysostaphin resistance protein A): located in, ISS
- SAUSA300_2473: located in, ISS

cytoplasm (cellular component, GO:0005737)
- pflB (Formate acetyltransferase): located in, ISS
- ahpC (Alkyl hydroperoxide reductase C): located in, ISS

extracellular region (cellular component, GO:0005576)
- sbi (Immunoglobulin-binding protein Sbi): located in, ISS
- isdA (Iron-regulated surface determinant protein A): located in, EXP PMID:36687318
- esxA (Type VII secretion system extracellular protein A): located in, EXP PMID:25047846; located in, EXP PMID:24033479
- esxB (Type VII secretion system extracellular protein B): located in, EXP PMID:25047846; located in, EXP PMID:24033479
- ptpA (Low molecular weight protein-tyrosine-phosphatase PtpA): located in, ISS
- esxC (Type VII secretion system extracellular protein C): located in, EXP PMID:24033479
- esxD (Type VII secretion system extracellular protein D): located in, EXP PMID:24033479

plasma membrane (cellular component, GO:0005886)
- esaA (Type VII secretion system accessory factor EsaA): located in, ISS
- ltaA (Proton-coupled antiporter flippase LtaA): located in, ISS
- sbi: located in, ISS
- lspA (Lipoprotein signal peptidase): located in, EXP PMID:31919415
- SAUSA300_0844 (Type II NADH:quinone oxidoreductase): located in, ISS
- lyrA: located in, ISS
- essD (Type VII secretion system protein EssD): located in, EXP PMID:21278286
- essB (Type VII secretion system protein EssB): located in, EXP PMID:23006124

(S)-2-(5-amino-1-(5-phospho-D-ribosyl)imidazole-4-carboxamido) succinate lyase (fumarate-forming) activity (molecular function, GO:0070626)
- purB (Adenylosuccinate lyase): enables, ISS

4,4'-diapophytoene desaturase (4,4'-diaponeurosporene-forming) activity (molecular function, GO:0102223)
- crtN (4,4'-diapophytoene desaturase (4,4'-diaponeurosporene-forming)): enables, ISS

ABC-type nickel transporter activity (molecular function, GO:0015413)
- nikD (Nickel import system ATP-binding protein NikD): enables, ISS
- nikE (Nickel import system ATP-binding protein NikE): enables, ISS

ATP-dependent diacylglycerol kinase activity (molecular function, GO:0004143)
- dagK (Diacylglycerol kinase): enables, ISS

N6-(1,2-dicarboxyethyl)AMP AMP-lyase (fumarate-forming) activity (molecular function, GO:0004018)
- purB: enables, ISS

NADH dehydrogenase (quinone) (non-electrogenic) activity (molecular function, GO:0050136)
- SAUSA300_0844: enables, IMP PMID:25448817; enables, ISS

NADH-dependent peroxiredoxin activity (molecular function, GO:0102039)
- ahpC: enables, ISS

amino acid binding (molecular function, GO:0016597)
- egtUBC (Probable ergothioneine transporter EgtUBC): enables, IDA (has input ergothioneine) PMID:36481738

aspartic-type endopeptidase activity (molecular function, GO:0004190)
- lspA: enables, EXP PMID:31919415

carboxylesterase activity (molecular function, GO:0106435)
- SAUSA300_2473: enables, ISS

dihydrolipoyllysine-residue succinyltransferase activity (molecular function, GO:0004149)
- odhB (Dihydrolipoyllysine-residue succinyltransferase component of 2-oxoglutarate dehydrogenase complex): enables, ISS

formate C-acetyltransferase activity (molecular function, GO:0008861)
- pflB: enables, ISS

glycerol kinase activity (molecular function, GO:0004370)
- glpK (Glycerol kinase): enables, ISS

glycine-tRNA ligase activity (molecular function, GO:0004820)
- glyQS (Glycine--tRNA ligase): enables, ISS

manganese ion binding (molecular function, GO:0030145)
- SAUSA300_1697 (Mn(2+)-dependent dipeptidase SAUSA300_1697): enables, ISS

metallodipeptidase activity (molecular function, GO:0070573)
- SAUSA300_1697: enables, ISS

proline:sodium symporter activity (molecular function, GO:0005298)
- putP (Sodium/proline symporter): enables, ISS

protein dimerization activity (molecular function, GO:0046983)
- glyQS: enables, ISS

protein histidine kinase activity (molecular function, GO:0004673)
- lytS (Sensor histidine kinase/phosphatase LytS): enables, ISS
- walK (Sensor protein kinase WalK): enables, ISS

protein tyrosine phosphatase activity (molecular function, GO:0004725)
- ptpA: enables, ISS

short-chain carboxylesterase activity (molecular function, GO:0034338)
- SAUSA300_2473: enables, ISS

superoxide dismutase activity (molecular function, GO:0004784)
- sodA (Superoxide dismutase [Mn/Fe] 1): enables, ISS
- sodM (Superoxide dismutase [Mn/Fe] 2): enables, ISS

thiaminase activity (molecular function, GO:0050334)
- tenA (Aminopyrimidine aminohydrolase): enables, ISS

zinc ion binding (molecular function, GO:0008270)
- SAUSA300_1697: NOT enables, ISS

L-threonine metabolic process (biological process, GO:0006566)
- ilvA (L-threonine dehydratase biosynthetic IlvA): involved in, ISS

cell redox homeostasis (biological process, GO:0045454)
- SAUSA300_1463 (Bacilliredoxin SAUSA300_1463): involved in, ISS
- SAUSA300_1321 (Bacilliredoxin SAUSA300_1321): involved in, ISS

glycerol metabolic process (biological process, GO:0006071)
- glpK: involved in, ISS

peptidoglycan catabolic process (biological process, GO:0009253)
- sceD (Probable transglycosylase SceD): involved in, ISS
- isaA (Probable transglycosylase IsaA): involved in, ISS

positive regulation of proteolysis (biological process, GO:0045862)
- sarA (Transcriptional regulator SarA): involved in, IMP PMID:25257373

single-species submerged biofilm formation (biological process, GO:0090609)
- sarA: involved in, IMP PMID:25257373

symbiont-mediated suppression of host complement activation by recruitment of complement control protein (biological process, GO:0141117)
- sdrE (Serine-aspartate repeat-containing protein E): involved in, EXP PMID:22675461
